Organism: Mus musculus
Source: Enrichr library MGI Mammalian Phenotype Level 4 2024
Set type: genes associated with a phenotype
Resource: http://www.informatics.jax.org/

Genes (388):
Abcb4, Abcc10, Abcd3, Acsl5, Adam32, Adamts16, Adgrd1, Adgrf5, Adnp2, Agl, Agpat3, Agpat4, Ajap1, Ak4, Aktip, Alg13, Alg8, Anapc7, Ano4, Ano8, Ap1g1, Ap1g2, Apobec2, Aptx, Aqp1,
Arhgap17, Arhgap21, Arl10, Arl2bp, Arl4d, ARMCX5-GPRASP2, Arpc1a, Aspa, Atp6v0b, Atp8b1, AU040320, B3galnt2, Bach2, Banp, Baz2b, Bbs5, Bbx, Bcap29, Bcorl1, Bgn, Bicral, Bmp2, Bmp5, Bola1, Brd9,
Bscl2, C14ORF39, Cacna2d1, Camsap3, Catsperz, Cbarp, Cdh19, Cdk5rap2, Cdkl2, Cep19, Cers5, Ces5a, Cgrrf1, Chd2, Chd7, Chsy1, Cldn12, Cldn18, Clpp, Clptm1l, Clstn1, Cmpk2, Cnot3, Cnot4, Cog6,
Col10a1, Col1a1, Col1a2, Col7a1, Coq2, Coq8b, Cpap, Cpsf7, Cpt1c, Csnk1g3, Cspp1, Cxcl1, Cxcr1, Cxxc4, Cyb561, Cyp17a1, Cyp27b1, Dapl1, Ddr2, Degs1, Dgki, Dll1, Dmd, Dmp1, Dmxl2,
Dnase1l2, Dnd1, Dpf3, Dpp8, Duoxa2, Dusp3, Dym, Dytn, Eef1b2, Eif4g2, Elmod2, Elovl5, Enam, Enpp1, Entpd6, Eomes, Erap1, Esr1, Esrp1, Evc2, Exoc3l, F2, F7, Fam20c, Fancl,
Farsa, Fbf1, Fgf2, Fgr, Flnb, Fndc3a, Foxk2, Fshr, Fzd3, G2e3, Gabrg2, Gabrg3, Gas7, Ghr, Ghrh, Ghrhr, Gja1, Gmds, Gnao1, Gngt2, Gnptab, Golph3, Gpr15, Gpr65, Gria1,
Grm1, Grm3, Gsg1l, Gsto1, Hbs1l, Hdac8, Hdgfl3, Hectd2, Herc1, Hkdc1, Hook3, Id1, Ier5l, Ighmbp2, Ikzf5, Il10, Il3, Il31ra, Iqsec3, Irs1, Irx3, Itch, Jade2, Kash5, Kat14,
Kbtbd7, Kbtbd8, Kcnc3, Kcne1, Kdm3a, KIAA0825, Kiss1r, Kitl, Kl, Klf10, Klhl9, Kti12, Lactb, Lamc2, Lbr, LCE1A, Lepr, Lmcd1, Lmna, Lmod3, Lpgat1, Lrp2, Lrp5, Lrrn3, Ltbp1,
Mamld1, Mc3r, Mcph1, Mcu, Med10, Med23, Mgrn1, Minar2, Mir129-2, Mmaa, Mmp2, Mrpl23, Mrps22, Msl1, Mtss1, Myh1, Mynn, Myo6, Nacc1, Nbea, Ncald, Ncoa1, Negr1, Nek1, Nexmif,
Nfil3, Nherf1, Nhlh2, Nisch, Nnat, Myc, Nos1ap, Npepps, Nr1h4, Nr2f6, Nsun2, Nucb1, Otub1, P3h1, Pals2, Pappa, pc, Pcdh10, Pdxp, Penk, Pepd, Pfas, Pfn1, Pgap4, Pigf,
Phex, Pias2, Pigz, Pink1, Pak1, Pkp4, Plac9, Postn, Ppargc1a, Ppm1a, Ppp2r2a, Prdm10, Prdm14, Prdm5, Prkab1, Prl3d1, Prmt3, Prss2, Ptgr1, Pth1r, Ptp4a1, Ptpdc1, Ptpn2, Ptpn6, Pxylp1,
Pygm, Pyy, Qrsl1, Rab23, Rab24, Rab28, Rab3ip, Rabl2, Raver1, Rbpms2, Rer1, Rhobtb3, Rhot2, Rln3, Rrbp1, Rttn, Runx2, Runx3, Rusc1, Rwdd2a, Scaf11, Scube3, Sdc3, Sdhc, Sema4d,
Septin5, Serinc3, Serpinb2, Sh3gl2, Shh, Slc10a3, Slc12a5, Slc20a2, Slc22a17, Slc24a3, Slc25a21, Slc38a10, Slc40a1, Slc4a10, Slc9a4, Smc3, Smim8, Smn1, Smoc2, Sms, Sncb, Snph, Snx10, Sox21, Sparc,
Spata22, Spns2, Sra1, Sst, Stag3, Stat1, Stau2, Swt1, Syce1, Syce2, Syn3, Syt1, Tacr3, Tardbp, Tbl1xr1, Tcf20, Tex38, Thra, Thsd7a, Timm50, Tle4, Tmco6, Tmem132a, Tmem138, Tmem161b,
Tmem163, Tmod2, Tnfrsf11b, Tnks, Tnrc6b, Tnxb, Topors, Tox, Tram2, Trappc10, Trappc2l, Trappc9, Trip13, Tspan13, Twsg1, Txnip, Ube2d3, Ube2j1, Ube3a, Ube3c, Ube4a, Uhrf2, Umod, Usp53, Vkorc1l1,
Wdr45, Wnt10b, Ylpm1, Ythdc2, Zfp202, Zfp467, Zfp593, Zfp746, Zfp92, Zmym4, ZNF160, ZNF174, Zscan10

Gene list: Decreased Bone Mineral Content MP:0010124
